ZBED3 (zinc finger BED-type containing 3)
Homo sapiens, ChEA3 tissue library, innate immunity

Content: genes co-expressed with the factor in samples of this tissue

Co-expressed genes (300):
VPS26B, ARPIN, SHTN1, ABCC5, TMEM94, GRAMD4, CORO1C, MYO5A, SNX1, TBC1D9B, FAM53B, APPL2, TRAK1, ZDHHC7, TGFBRAP1, HTT, SLC37A2, VAT1, SLC46A1, BICD2, ZNF362, MACROH2A1, SEC14L1, ZBTB4, PPP1R21,
MAN2A2, OSBPL11, WDR81, KCNAB2, WASHC5, RETREG2, IQSEC1, KIF16B, SLC23A2, SNX30, PRKACA, FAM120A, ZZEF1, DNAAF9, CCDC6, CCNY, CERT1, PDPK1, MLLT10, KIAA0930, LDB1, AC240274.1, SCARB1, PI4KA, TMEM86A,
CCDC9B, EIF2AK4, DOP1B, GPNMB, HSD17B4, PLBD2, INPPL1, KCNJ5, PTPN18, WDTC1, FKBP15, TPP1, TBC1D2, FAM78A, CRTAP, TTYH3, UAP1L1, GNPDA1, PREX1, FECH, SLC7A8, EPAS1, HACD2, SNX3, ALK,
SPATA12, KLHDC8B, GGA2, AHCYL2, KDM1B, RPL7AP64, TM7SF3, TANC2, TECPR1, SLC27A1, TMEM245, DDI2, CCDC121, SLC46A3, GNAI2, ASB13, FOXN3, PRPF8, UBE4B, ACTR2, PER3, RAB11FIP1, MARCHF8, TGOLN2, PACS2,
NRROS, RXRA, CAB39, AGO4, RTN4R, AGPS, FAR1, TBC1D14, SUFU, TRIM65, ALDH3A2, AVPI1, PPP1R9B, NBPF1, C2CD5, UBN1, SNX29, IQCE, FCHO2, LRP1, ATP7A, STRN, FGD6, CYFIP1, CBL,
TGFBR2, MAP3K3, EIF4EBP2, NCKAP5L, SNX24, CARD14, RAP2B, TMED10, GNAQ, XPO7, DENND11, CCDC88A, DAB2, TTC7A, ARHGAP17, PLCB2, ADCY7, USF2, CLIP4, FOXJ2, NISCH, ATRN, WDR91, LRRFIP1, TMEM132E,
TLR5, SYK, NSD1, PAQR4, WIPF1, DCAF7, ESYT1, CERK, HLA-DMB, ADA2, ZFP36L2, PCBP1, GAS2L3, RP11-213G2.1, PPP3R1, ZNF589, RHOA, FLI1, PDXDC1, RREB1, AFF1, DVL2, GRK2, ASAH1, WASF2,
FAM91A1, CHN2, ARRB1, MTCL2, SH3BP5L, TACC1, WNK1, KLF13, SCP2, DOCK11, EIF2AK1, MAPK14, PRKACB, GOLGA1, NIPSNAP2, CPNE3, SCAMP2, MIMS2, RPS6KA2, WWP1, TEF, SLC36A1, MBP, GNPTAB, SLC29A3,
ALDH3B1, RP11-534L6.3, IPO8, TUBGCP3, NPL, CTDNEP1, SH2B3, CTDSPL, SORBS3, SLC38A12, MAPK1, PPFIA1, SETD7, MANSC4, SLC12A4, SLC9A6, AP2A2, MBNL2, IDH1, STT3B, SLC45A4, HPS4, TOM1L2, PPIP5K2, NCKAP1L,
RGS12, BTBD2, WDR7, ATP10D, RPRD2, KLHL36, NBEAL2, TMEM37, GANAB, PLEKHB2, DYRK2, SLC6A6, PITHD1, GPRIN3, SNX5, SPIC, ZHX3, NEK9, RP11-616K6.1, SNRNP200, PLA2G15, CHAD, PLEKHA2, CTD-2331H12.5, TADA2B,
MAP3K2, SOS2, SAMHD1, TGFBR1, DOCK2, NNT, LASP1, HNRNPUL1, ACER3, ADH5, C1QL3, ITPK1, TMEM192, AP1B1, CD180, RNPEPL1, ATP6V0A1, RHOT1, PIGCP1, BTBD1, SMARCA2, CPOX, NATD1, CALCR, LTA4H,
DHX57, SFXN3, OSBPL1A, SLCO2B1, PAQR8, AHNAK, MICAL1, FAM156A, KLF11, PIK3R2, TK2, TEX2, EEIG2, CDS1, THRA, PLCD1, HDLBP, SLC12A7, MTMR10, GALNT10, DEF8, TMEM164, RP11-724O16.1, GDE1, PIGZ
